Disease: autosomal recessive intellectual developmental disorder 47
Species: Xenopus laevis
Database: Alliance of Genome Resources disease annotations
Description: An autosomal recessive intellectual developmental disorder that has material basis in homozygous mutation in the FMN2 gene on chromosome 1q43.
Identifier: DOID:0081211
Synonyms: INTELLECTUAL DISABILITY, AUTOSOMAL RECESSIVE 47; Mental Retardation, Autosomal Recessive 47; MRT47
Parent terms: is a autosomal recessive intellectual developmental disorder
Evidence codes: IEA electronic annotation

Associated genes (1):
- fmn2.L (formin 2 L homeolog): implicated via orthology, IEA based on FMN2 (Hsa)
